Organism: Mus musculus
Source: miEAA, GO Annotations indirect mature

microRNAs (19):
- mmu-miR-3074-5p
- mmu-miR-466i-3p
- mmu-miR-329-3p
- mmu-miR-494-3p
- mmu-miR-3090-5p
- mmu-miR-1a-3p
- mmu-miR-29a-3p
- mmu-miR-301b-3p
- mmu-miR-18a-5p
- mmu-miR-340-5p
- mmu-miR-29b-3p
- mmu-miR-691
- mmu-miR-362-5p
- mmu-miR-3065-5p
- mmu-miR-346-3p
- mmu-miR-133a-3p
- mmu-miR-362-3p
- mmu-miR-15a-5p
- mmu-miR-574-5p

microRNA set: detection of mechanical stimulus involved in sensory perception (GO:0050974)
